positive regulation of exit from mitosis
Sus scrofa, Gene Ontology annotations

Any process that activates or increases the rate of progression from anaphase/telophase (high mitotic CDK activity) to G1 (low mitotic CDK activity).

Identifier: GO:0031536
Synonyms: up regulation of exit from mitosis; up-regulation of exit from mitosis; upregulation of exit from mitosis
Parent terms: is a regulation of exit from mitosis; is a positive regulation of mitotic cell cycle phase transition
Regulates: positively regulates exit from mitosis
Aspect: biological process
Evidence codes: IEA electronic annotation; ISS sequence or structural similarity

Genes annotated directly (2):
- BIRC5 (baculoviral IAP repeat containing 5): involved in, ISS
- UBE2C (ubiquitin conjugating enzyme E2 C): involved in, IEA
